# chromosome 1q21.1 deletion syndrome

Organism: Drosophila melanogaster
Source: Alliance of Genome Resources disease annotations

A chromosomal deletion syndrome that has material basis in a contiguous deletion of the 1q21.1 region on chromosome 1 and is characterized by an increases the risk of delayed development, intellectual disability, physical abnormalities, and neurological and psychiatric problems.

Associated genes (2):
- Fmo-2 (Flavin-containing monooxygenase 2): implicated, CEA (P{KK109203}unspecified) PMID:32579612
- lgs (legless): implicated, CEA (P{GD1241}unspecified) PMID:32579612

Identifier: DOID:0060411
Synonyms: 1q21.1 contiguous gene deletion; 1q21.1 Deletion; 1q21.1 Microdeletion; 1q21.1 microdeletion syndrome; chromosome 1q21.1 deletion syndrome, 1.35-Mb
Parent terms: is a chromosomal deletion syndrome; is a Macrocephaly; is a Multiple Abnormalities
